Set: gprc5a
Organism: Homo sapiens
Source: Harmonizome dataset GeneRIF Biological Term Annotations
Set type: biological term
Association: gene-biological term associations from literature-supported statements describing functions of genes
Measurement: association by literature curation
G protein-coupled receptor, class C, group 5, member A. This gene encodes a member of the type 3 G protein-coupling receptor family, characterized by the signature 7-transmembrane domain motif. The encoded protein may be involved in interaction between retinoid acid and G protein signalling pathways. Retinoic acid plays a critical role in development, cellular growth, and differentiation. This gene may play a role in embryonic development and epithelial cell differentiation. [provided by RefSeq, Jul 2008] (NCBI Entrez Gene Database, 9052)

Genes (4):
- BRCA1 (BRCA1 DNA repair associated)
- GPRC5A (G protein-coupled receptor class C group 5 member A)
- MIR103A1 (microRNA 103a-1)
- MIR103A2 (microRNA 103a-2)
